RPL37
Homo sapiens, Harmonizome dataset Pathway Commons Protein-Protein Interactions

ribosomal protein L37. Ribosomes, the organelles that catalyze protein synthesis, consist of a small 40S subunit and a large 60S subunit. Together these subunits are composed of 4 RNA species and approximately 80 structurally distinct proteins. This gene encodes a ribosomal protein that is a component of the 60S subunit. The protein belongs to the L37E family of ribosomal proteins. It is located in the cytoplasm. The protein contains a C2C2-type zinc finger-like motif. As is typical for genes encoding ribosomal proteins, there are multiple processed pseudogenes of this gene dispersed through the genome. [provided by RefSeq, Jul 2008] (NCBI Entrez Gene Database, 6167)

Link: http://www.ncbi.nlm.nih.gov/gene/6167
Set type: interacting protein
Association: protein-protein associations from low-throughput or high-throughput protein-protein interaction data
Measurement: association by data aggregation

Genes (425):
ACLY, AIMP2, ALYREF, ANXA2, AP2A1, AP2B1, AP2M1, APP, AQR, ARHGEF2, ARRB1, ASCC2, ASCC3, ASF1A, ASF1B, BANF1, BCLAF1, BUD23, BUD31, C19orf53, C1QBP, CAMK2G, CAPRIN1, CCAR1, CELF2,
CGGBP1, CIRBP, CKAP5, CMAS, CNBP, CPSF1, CPSF2, CPSF3, CPSF6, CPSF7, CSDE1, CSNK1A1, CSTF1, CSTF3, CWF19L1, CWF19L2, DARS1, DAZAP1, DBR1, DDB1, DDX1, DDX17, DDX18, DDX21, DDX3X,
DDX5, DDX55, DDX56, DDX6, DHX15, DHX16, DHX8, DHX9, DIS3, DNAJC9, DR1, DRAP1, DUS3L, EFTUD2, EHHADH, EIF1AX, EIF2S1, EIF2S2, EIF2S3, EIF3A, EIF3B, EIF3C, EIF3D, EIF3E, EIF3F,
EIF3G, EIF3H, EIF3I, EIF3K, EIF3L, EIF3M, EIF4B, EIF4G1, EIF4H, ELAVL1, ENO1, EPB41, EPRS1, ERH, EWSR1, EXOSC5, FASTKD2, FBL, FGFBP1, FIP1L1, FMR1, FUBP1, FUBP3, FUS, FXR1,
G3BP1, G3BP2, GEMIN5, GTF2I, GTPBP4, H1-0, H1-1, H1-10, H1-2, H1-3, H1-5, H4C6, HADHA, HADHB, HDLBP, HMGA1, HMGB1, HMGB2, HMGB3, HNF4A, HNRNPA0, HNRNPA1, HNRNPA2B1, HNRNPA3, HNRNPAB,
HNRNPC, HNRNPD, HNRNPDL, HNRNPF, HNRNPH1, HNRNPH3, HNRNPK, HNRNPL, HNRNPLL, HNRNPM, HNRNPR, HNRNPU, HNRNPUL1, HNRNPUL2, HSD17B4, HSPA1B, HSPA8, HSPA9, IARS1, IGF2BP2, IGF2BP3, ILF2, ILF3, IQGAP1, KARS1,
KCNAB1, KCNAB2, KHDRBS1, KHSRP, KIF2A, KIFC1, KPNA2, LARP1, LARP1B, LARP4B, LARS1, LDHA, LIG3, LRPPRC, LRRC59, LSM12, LSM14A, LSM2, LSM3, LSM4, LSM6, LSM7, MAP1S, MAP4, MARK2,
MARK3, MATR3, MAX, MDM2, MDM4, MFAP1, MGME1, MOGS, MPG, MPO, MSH2, MSH3, MSH6, MTDH, MTHFD1L, MTREX, MYC, NAA38, NARS1, NOB1, NOLC1, NONO, NOP16, NOP9, NSUN2,
NUCLEOLIN, NUDT16, NUDT21, NXF1, PABPC1, PABPC4, PABPN1, PAIP1, PAN2, PARP1, PCBP1, PCBP2, PES1, PHF3, PKP3, PNKP, PNO1, POLB, POLD1, POLD2, POLD3, POLDIP3, POLG, POLG2, POLR1B,
POLR2H, POLR3A, POLR3C, POLRMT, POP1, PRKDC, PRMT1, PRPF19, PRPF31, PRRC2A, PRRC2C, PSPC1, PTBP1, PTBP3, PUF60, PUS1, QARS, RAMAC, RARS1, RASAL3, RAVER1, RBM10, RBM14, RBM15, RBM22,
RBM26, RBM27, RBM3, RBM39, RBM4, RBM42, RBMX, RECQL, RFC1, RFC2, RFC3, RFC4, RFC5, RNASEH1, RNMT, RPA1, RPA2, RPA3, RPL10, RPL15, RPL17, RPL18, RPL19, RPL22, RPL23,
RPL23A, RPL24, RPL26, RPL26L1, RPL27, RPL27A, RPL30, RPL31, RPL32, RPL35, RPL36A, RPL38, RPL4, RPL5, RPL6, RPL7A, RPL8, RPLP2, RPS10, RPS11, RPS12, RPS13, RPS14, RPS15, RPS15A,
RPS17, RPS18, RPS2, RPS21, RPS23, RPS24, RPS25, RPS26, RPS27, RPS28, RPS29, RPS3, RPS3A, RPS4X, RPS6, RPS7, RPS8, RPS9, RPSA, RTCA, RTCB, RTRAF, SART1, SATB1, SCAF11,
SEC11A, SEC11C, SEC31B, SERBP1, SF3B1, SF3B2, SF3B3, SFPQ, SHMT2, SLIRP, SMARCAL1, SND1, SNRNP200, SNRNP70, SNRPA, SNRPA1, SNRPB2, SNRPD1, SNRPD2, SNRPD3, SOX15, SPCS1, SPCS2, SPCS3, SQSTM1,
SREK1, SRP14, SRP9, SRSF1, SRSF11, SRSF2, SRSF3, SRSF4, SRSF5, SRSF6, SRSF7, SRSF9, SSB, SSBP1, STAU1, STRAP, SUB1, SYCP2, SYMPK, SYNCRIP, SYNE1, TAF1, TAF15, TARDBP, TCF3,
TCP1, TDP1, TFAM, THRAP3, THYN1, TIA1, TIAL1, TOE1, TOP1, TPM3, TPM4, TRIM25, TRIM28, TRMT112, TRMT2A, TRMT6, TRMT61A, TSLIG3A, TSLIG3B, TSN, TUBB, TXN, U2AF1, U2AF2, UBA52,
UBAP2L, UBC, UHRF1, UPF1, USP10, USP39, WDR6, WIF1, XAB2, XPA, XRCC1, XRCC5, XRCC6, XRN2, YBX1, YTHDF2, YWHAQ, ZC3H15, ZC3H4, ZC3HAV1, ZCCHC3, ZFP91, ZNF24, ZNF787, ZRANB2
